# BAZ2B

Organism: Homo sapiens
Source: Harmonizome dataset Pathway Commons Protein-Protein Interactions
Set type: interacting protein
Association: protein-protein associations from low-throughput or high-throughput protein-protein interaction data
Measurement: association by data aggregation

bromodomain adjacent to zinc finger domain, 2B.  (NCBI Entrez Gene Database, 29994)

Genes (7):
CTBP2 ELAVL1 NR2F6 PRNP SOX2 TRIM23 UBC

Link: http://www.ncbi.nlm.nih.gov/gene/29994
